Organism: Homo sapiens
Source: Harmonizome dataset Pathway Commons Protein-Protein Interactions
Set type: interacting protein
Association: protein-protein associations from low-throughput or high-throughput protein-protein interaction data
Measurement: association by data aggregation

Genes (8):
- APP (amyloid beta precursor protein)
- LYPD3 (LY6/PLAUR domain containing 3)
- MMP10 (matrix metallopeptidase 10)
- MMP3 (matrix metallopeptidase 3)
- MMP9 (matrix metallopeptidase 9)
- SERPINA1 (serpin family A member 1)
- SERPINA3 (serpin family A member 3)
- SERPINF2 (serpin family F member 2)

Gene list: CTRB1
chymotrypsinogen B1. The protein encoded by this gene is one of a family of serine proteases that is secreted into the gastrointestinal tract as an inactive precursor, which is activated by proteolytic cleavage with trypsin. [provided by RefSeq, Oct 2011] (NCBI Entrez Gene Database, 1504)
Link: http://www.ncbi.nlm.nih.gov/gene/1504
